Minor Salivary Gland - Minor salivary gland ductal cells (cell type enriched in tissue)
Homo sapiens, Human Protein Atlas

Genes (94):
ADGRA1, ADGRL2, ADH1C, ANKUB1, ANO4, ASCL3, ATP1B1, ATP6V0D2, ATP6V1B1, ATP6V1C2, ATP6V1G3, BSND, C11orf16, CCNI2, CIMIP5, CLCNKA, CLCNKB, CLNK, CSRNP3, CYP4X1, DDX4, DGKI, DMRT2, DNAI7, DYRK3,
EPB41L4B, ERMP1, FAT3, FOXI1, FOXI2, FXYD2, GABRB2, GPRC6A, HEPACAM2, HSD11B2, IL12B, IL19, INSYN2B, ITPKA, ITPRIPL1, IVNS1ABP, KCNJ16, KCNK5, KIRREL3, KLK3, KSR2, LEFTY1, LMX1B, LRRC73, MACROD2,
MEIS2, MLLT3, MOGAT2, MTARC2, NDST4, NKX2-3, NR3C2, NUDT4, NWD1, NXPH2, OGDHL, OTOGL, PALM3, PCLO, PDE1C, PDE9A, PLCB1, PLCH1, PPARGC1A, RASSF6, RCBTB2, RFX6, RNF152, SCNN1G, SLC15A2,
SLC1A5, SLC26A9, SLC4A11, SLC9A2, SLCO1B3, SLCO4C1, SPTSSB, SRGAP3, TF, TFCP2L1, TMEM116, TMEM213, TOB1, TTC23L, VEPH1, WDR64, WDR72, YBX2, ZSCAN1
